# ZGLP1 (zinc finger GATA like protein 1)

Organism: Homo sapiens
Source: ChEA3 tissue library, muscle
Content: genes co-expressed with the factor in samples of this tissue

Co-expressed genes (300):
LIME1, FBXL6, TRAPPC14, PAXX, GPR137, RHBDD2, SLC75A1, B3GAT3, RING1, RHBDD3, DXO, TUBG2, FAM174C, MROH6, NDOR1, RP4-583P15.15, ZNF580, ADCK5, LMF2, ARSA, ZDHHC8, TMEM198, YIPF3, STX10, CHID1,
SDF4, KLHL17, ZNF513, VPS9D1, MOSPD3, TP53I13, CCS, GLI4, BSG, OTUD5, ATP13A1, ACD, GS1-393G12.13, PIGQ, PTMS, NUCB1, TRAPPC1, WIZ, ABHD12, SLC39A13, AGPAT1, DPM2, KPTN, PRKCSH, IDUA,
PNKP, GPR108, SIRT6, FKBP8, IRF3, HCN3, EFEMP2, GRINA, ATF6B, TMEM259, RFNG, TMEM240, INO80E, BAX, POLR2E, KIFC2, CDIPT, IKBKG, SLC35H1, CXXC1, PCED1A, NME3, PTDSS2, SGSH, RUSF1,
BBLN, SPATC1L, GFUS, TSNAXIP1, CHKB, GNB2, FKBP2, MAPK11, RAB11B, NRSN2, DPH7, SHKBP1, CLPTM1, SLC25A39, TRIR, MED29, MEN1, TADA3, KDELR1, AGER, COPE, HMG20B, CNPY3, PIGT, C1orf159,
SPPL2B, SYCE1L, BORCS8-MEF2B, HM13, NAT9, PGAP6, CHST14, G6PC3, TAF6, CTXN1, GMPPA, KCTD13, TEPSIN, GRN, GAA, NAGLU, ITPA, TMEM115, RHOT2, PCSK4, ACP2, TRMT61A, MLF2, NADK, GAS2L1,
RHBDL1, HDAC10, WFS1, TPRN, UBE2I, JMJD8, PRR22, LCAT, RTL8C, TFE3, GTF2H4, NCDN, ABCB8, MGAT4B, TPD52L2, TSPAN4, HACL2, PPP1R12C, TMEM129, ARF5, CD320, CENPT, RABAC1, NPDC1, CLCN7,
CD81, TRAF7, NAT14, IGSF8, SLC39A7, CDH24, SLC52A2, DAP, STK36, MTX1, SCAMP4, NSMF, RBCK1, ATG4B, ZMIZ2, GPAA1, FAAP100, TMEM222, ARHGDIA, TM6SF2, CCDC137, OXLD1, LEMD2, JOSD2, PCGF2,
CATSPERQ, PLD3, ENTR1, CHMP1A, MAN1B1, C1QTNF12, INTS15, SLC26A11, SUPT5H, CBX8, NCLN, FHIP2B, RAB24, PGLS, TNPO2, FAM50A, TCEA2, AKAP17A, MCRIP1, SPATA20, TAF1C, ENKD1, FAM229A, ERP29, CIB1,
LRRC75B, MZT2B, SYDE1, RPUSD1, SLC38A10, REEP4, PRAF2, TMED9, FBXW9, RBM42, STK11IP, URM1, CD151, SCAMP2, SMPD1, ZNF598, RP4-740C4.5, MST1P2, SIGMAR1, GUK1, SIRT7, PIK3R2, GORASP1, RPL28, FAAP20,
SLC38A12, MINK1, GDI1, PLPPR2, FDX2, CHPF, CFAP410, COASY, PIERCE1, PIDD1, GIPC1, PLOD3, INPP5E, B3GALT6, POFUT2, HPS1, UBE2J2, CSNK1G2, GBA1, RALY, PRKRIP1, CEMP1, SLC10A3, FNDC10, CDK9,
MTCH1, YJU2B, TPP1, DPP7, FDXR, MARVELD1, AP2M1, SSH3, TMEM214, SAXO4, DNAL4, RUSC1, GPX1, C1orf122, CSK, GNAI2, VSIG10L, CYB5R3, CAPNS1, TRIP6, SLC35B2, SNX17, CORO1B, MAN2B1, SLC9A1,
FBRS, PGAP3, SNAPC2, CTD-2021A8.3, ZFPL1, ATP6AP1, RNF26, LRRC45, QTRT1, LDOC1, SLC66A1, DDA1, B4GALT2, ZDHHC12, TARBP2, PCNX3, CDK5RAP3, C8orf82, TMEM79, G6PD, DENND6B, TPRA1, PHETA1, SLC27A4, ZFYVE27
